Organism: Homo sapiens
Source: Human Reference Atlas ASCT+B tables
Organ: liver
References: https://doi.org/10.3748/wjg.v12.i22.3523

Gene markers (1):
- CFTR (CF transmembrane conductance regulator)

Cell type: columnar cell (larger cholangiocytes are more columnar) has ciliae, liver
Located in: bile duct/ule
